Organism: Xenopus tropicalis
Source: Xenbase phenotype annotations

Genes whose perturbation gives this phenotype (22):
- rb1 (retinoblastoma 1): morpholino injection PMID:17112317
- smad4 (SMAD family member 4): morpholino injection PMID:17112317
- dctn2 (dynactin subunit 2): morpholino injection PMID:17112317
- nodal1 (nodal homolog 1): morpholino injection PMID:17112317
- ywhaq (tyrosine 3-monooxygenase/tryptophan 5-monooxygenase activation protein theta): morpholino injection PMID:17112317
- shox2 (SHOX homeobox 2): mRNA injection PMID:20858598
- ywhah (tyrosine 3-monooxygenase/tryptophan 5-monooxygenase activation protein eta): morpholino injection PMID:17112317
- ssbp3 (single stranded DNA binding protein 3): mRNA injection PMID:25005894
- acbd6 (acyl-CoA binding domain containing 6): morpholino injection PMID:17112317
- tmem70 (transmembrane protein 70): morpholino injection PMID:17112317
- pard6b (par-6 family cell polarity regulator beta): morpholino injection PMID:17112317
- tbx3 (T-box 3): morpholino injection PMID:17112317
- suv39h2 (suppressor of variegation 3-9 homolog 2): morpholino injection PMID:17112317
- ubn2 (ubinuclein 2): morpholino injection PMID:17112317
- rad51 (RAD51 recombinase): morpholino injection PMID:17112317
- ldb1 (LIM domain binding 1): mRNA injection PMID:25005894
- cers2 (ceramide synthase 2): morpholino injection PMID:17112317
- rapgef5 (Rap guanine nucleotide exchange factor 5): mRNA injection PMID:32986719
- hcfc1r1 (host cell factor C1 regulator 1): morpholino injection PMID:17112317
- tbx2 (T-box 2): morpholino injection PMID:17112317
- lhx1 (LIM homeobox 1): mRNA injection PMID:25005894
- smad3 (SMAD family member 3): morpholino injection PMID:17112317

Phenotype: absent head
Absence of head.
Identifier: XPO:0103286
Synonyms: missing head
